Organism: Drosophila melanogaster
Source: Alliance of Genome Resources disease annotations
Evidence codes: IEA electronic annotation

Associated genes (1):
- lmd (lame duck): implicated via orthology, IEA based on GLIS3 (Hsa), Glis3 (Mmu)

Disease: neonatal diabetes mellitus with congenital hypothyroidism
A neonatal diabetes that is characterized by intrauterine growth retardation, hypothyroidism and onset of nonimmune diabetes mellitus within the first few weeks of life, and that has material basis in homozygous or compound heterozygous mutations in the GLIS3 gene on chromosome 9p24.
Identifier: DOID:0060638
Synonyms: NDH; NDH syndrome
Parent terms: is a congenital hypothyroidism; is a autosomal recessive disease; is a neonatal diabetes mellitus
